# ZNF433 (zinc finger protein 433)

Organism: Homo sapiens
Source: ChIP-Atlas target genes
Method: ChIP-seq peaks within 5 kb of the transcription start site, averaged over public experiments; at most 1,000 genes are listed

Genes ranked by mean peak score (71):
- GTPBP6 (GTP binding protein 6)
- COL23A1 (collagen type XXIII alpha 1 chain)
- LOC102724652 (crystallin alpha A2)
- CRYAA (crystallin alpha A)
- FRG2C (FSHD region gene 2 family member C)
- TTC1 (tetratricopeptide repeat domain 1)
- MTRNR2L1 (MT-RNR2 like 1 (pseudogene))
- CNOT3 (CCR4-NOT transcription complex subunit 3)
- DUX4 (double homeobox 4)
- ZNF688 (zinc finger protein 688)
- USP17L22 (ubiquitin specific peptidase 17 like family member 22)
- USP17L20 (ubiquitin specific peptidase 17 like family member 20)
- CCDC200 (coiled-coil domain containing 200)
- NPDC1 (neural proliferation, differentiation and control 1)
- ENTPD2 (ectonucleoside triphosphate diphosphohydrolase 2)
- RND1 (Rho family GTPase 1)
- MTO1 (mitochondrial tRNA translation optimization 1)
- SDC4 (syndecan 4)
- TEX19 (testis expressed 19)
- NOL6 (nucleolar protein 6)
- TRIM15 (tripartite motif containing 15)
- TRIM10 (tripartite motif containing 10)
- ZNF629 (zinc finger protein 629)
- FRG2 (FSHD region gene 2)
- FES (FES proto-oncogene, tyrosine kinase)
- SPATS2L (spermatogenesis associated serine rich 2 like)
- CHI3L1 (chitinase 3 like 1)
- RRN3 (RNA polymerase I transcription factor RRN3)
- PGBDF (plakoglobin binding and degradation factor)
- MED21 (mediator complex subunit 21)
- HAPLN2 (hyaluronan and proteoglycan link protein 2)
- CYP4F11 (cytochrome P450 family 4 subfamily F member 11)
- TLCD5 (TLC domain containing 5)
- SLC22A15 (solute carrier family 22 member 15)
- PLEC (plectin)
- PARP10 (poly(ADP-ribose) polymerase family member 10)
- ITGAM (integrin subunit alpha M)
- GAGE12J (G antigen 12J)
- GAGE12G (G antigen 12G)
- GAGE12D (G antigen 12D)
- C5orf24 (chromosome 5 open reading frame 24)
- KAT8 (lysine acetyltransferase 8)
- UNC45B (unc-45 myosin chaperone B)
- NLE1 (notchless homolog 1)
- MAG (myelin associated glycoprotein)
- SMN2 (survival of motor neuron 2, centromeric)
- SMN1 (survival of motor neuron 1, telomeric)
- ZFX (zinc finger protein X-linked)
- CWC25 (CWC25 spliceosome associated protein)
- ADA (adenosine deaminase)
- NAA10 (N-alpha-acetyltransferase 10, NatA catalytic subunit)
- ZNF790 (zinc finger protein 790)
- ELANE (elastase, neutrophil expressed)
- CFD (complement factor D)
- ZNF675 (zinc finger protein 675)
- CT45A9 (cancer/testis antigen family 45 member A9)
- CT45A8 (cancer/testis antigen family 45 member A8)
- CT45A2 (cancer/testis antigen family 45 member A2)
- LOC112694756 (uncharaterized LOC112694756)
- COL6A1 (collagen type VI alpha 1 chain)
- ZNF260 (zinc finger protein 260)
- SPRING1 (SREBF pathway regulator in golgi 1)
- RNFT2 (ring finger protein, transmembrane 2)
- SPAAR (small regulatory polypeptide of amino acid response)
- FCMR (Fc mu receptor)
- POLR2J3 (RNA polymerase II subunit J3)
- ACTN2 (actinin alpha 2)
- PROZ (protein Z, vitamin K dependent plasma glycoprotein)
- ZNF829 (zinc finger protein 829)
- ZNF568 (zinc finger protein 568)
- DDX3X (DEAD-box helicase 3 X-linked)
